absent late pro-B cells
Mus musculus, Mouse Genome Informatics, Mammalian Phenotype annotations of single-gene genotypes

absence of the cells in the B lymphocyte lineage that undergo V-DJ rearrangement of the immunoglobulin heavy chain

Identifier: MP:0005434
Synonyms: deficiency of late pro-B cells
Parent terms: is a decreased late pro-B cell number

Genes whose perturbation gives this phenotype (2):
- Pax5 (paired box 5): Pax5<tm1Mbu>/Pax5<tm1Mbu> PMID:8001127
- Rag1 (recombination activating 1): Rag1<m1Btlr>/Rag1<m1Btlr>
